# ro (rough)

Organism: Drosophila melanogaster
Source: TFLink, small-scale evidence

Targets (1):
- sens (senseless): electrophoretic mobility shift assay [REDfly]; PMID 20965965, 19004852
